Organism: Mus musculus
Source: MSigDB 2026.2.Mm, GO biological process

Members (26):
Ciao1, Ciao3, Hspa9, Isca1, Lyrm4, Glrx3, Nubp1, Bola3, Abcb7, Ciao2a, Iscu, Ciapin1, Nubp2, AK157302, Ndufab1, Hscb, Bola2, Fxn, Ndor1, Isca2, Glrx5, Nfu1, Nubpl, Nfs1, Fdx2,
Xdh

Gene list: GOBP_METALLO_SULFUR_CLUSTER_ASSEMBLY
metallo-sulfur cluster assembly
Exact source: GO:0031163
